Curated Gene Ontology annotations of one organism
Evidence codes: ISS sequence or structural similarity

mitochondrial inner membrane (cellular component, GO:0005743)
- MT-CO3 (Cytochrome c oxidase subunit 3): located in, ISS
- MT-CO2 (Cytochrome c oxidase subunit 2): located in, ISS

respiratory chain complex IV (cellular component, GO:0045277)
- MT-CO3: part of, ISS
- MT-CO2: part of, ISS

cytochrome-c oxidase activity (molecular function, GO:0004129)
- MT-CO3: enables, ISS
- MT-CO2: enables, ISS; contributes to, ISS

respiratory chain complex IV assembly (biological process, GO:0008535)
- MT-CO3: involved in, ISS

Organism: Gazella spekei
